# leukoencephalopathy with vanishing white matter 2

Organism: Rattus norvegicus
Source: Alliance of Genome Resources disease annotations
Evidence codes: IEA electronic annotation

A leukoencephalopathy with vanishing white matter that has material basis in homozygous or compound heterozygous mutation in the EIF2B2 gene on chromosome 14q24.

Associated genes (1):
- Eif2b2 (eukaryotic translation initiation factor 2B subunit beta): implicated via orthology, IEA based on EIF2B2 (Hsa)

Identifier: DOID:0070373
Synonyms: VWM2
Parent terms: is a leukoencephalopathy with vanishing white matter
